microRNA set: GO0003016 respiratory system process
Species: Mus musculus
Database: miEAA, miRWalk GO mature

microRNAs (1):
- mmu-miR-301b-3p
